penile disease
Caenorhabditis elegans, Alliance of Genome Resources disease annotations

Pathological processes involving the PENIS or its component tissues.

Identifier: DOID:1529
Synonyms: penile diseases; penis disease; penis diseases
Parent terms: is a male reproductive system disease
Child terms with annotated genes: hypospadias (13); anogenital venereal wart (2); Peyronie's disease (2); Penile Neoplasms (2); priapism (1)
Evidence codes: IEA electronic annotation

Associated genes (1):
- exc-14 (RING-type domain-containing protein): marker via orthology, IEA based on BIRC3 (Hsa)

Further genes annotated to more specific terms (20):
- ced-9 (Apoptosis regulator ced-9)
- clec-224 (C-type lectin domain-containing protein)
- cyd-1 (G1/S-specific cyclin-D)
- egl-15 (Myoblast growth factor receptor egl-15;receptor protein-tyrosine kinase)
- egl-17 (uncharacterized protein)
- gst-10 (Glutathione S-transferase P 10;glutathione transferase)
- gst-23 (Glutathione S-transferase)
- hda-1 (Histone deacetylase 1)
- hda-3 (Histone deacetylase)
- let-756 (Protein let-756)
- madd-2 (E3 ubiquitin-protein ligase TRIM9)
- ptp-2 (Tyrosine-protein phosphatase non-receptor type ptp-2)
- sma-2 (Dwarfin sma-2;MH2 domain-containing protein)
- srdf-2.1 (3-oxo-5alpha-steroid 4-dehydrogenase (NADP(+)))
- srdf-2.2 (3-oxo-5alpha-steroid 4-dehydrogenase (NADP(+)))
- top-2 (DNA topoisomerase 2 top-2)
- tra-1 (Sex-determining transformer protein 1)
- zag-1 (Zinc finger E-box-binding homeobox protein zag-1)
- ZK1251.3 (3-oxo-5alpha-steroid 4-dehydrogenase (NADP(+)))
- ztf-14 (C2H2-type domain-containing protein)
